# TOM complex

Organism: Mus musculus
Source: Gene Ontology annotations
Aspect: cellular component
Evidence codes: IBA biological aspect of ancestor; IEA electronic annotation; ISO sequence orthology; ISS sequence or structural similarity

A large mitochondrial outer membrane translocase complex that mediates transport of proteins into mitochondrial compartments. TOM transports beta-barrel precursors across the outer membrane and the sorting and assembly machinery (SAM complex) inserts them into the target membrane.

Genes annotated directly (3):
- Mul1 (mitochondrial ubiquitin ligase activator of NFKB 1): part of, ISS; IEA; ISO
- Tomm6 (translocase of outer mitochondrial membrane 6): is active in, IEA | part of, IBA
- Trabd (TraB domain containing): part of, ISS; IEA; ISO

Identifier: GO:0140596
Synonyms: translocase of the outer mitochondrial membrane
Parent terms: is a mitochondrial outer membrane translocase complex
